Organism: Mus musculus
Source: Mouse Genome Informatics, Mammalian Phenotype annotations of single-gene genotypes

Genes whose perturbation gives this phenotype (5):
- Shh (sonic hedgehog signaling molecule): Shh<tm1Chg>/Shh<tm1Chg> PMID:8837770
- Sp8 (trans-acting transcription factor 8): Sp8<tm1Smb>/Sp8<tm1Smb> PMID:14526104
- Trp63 (transformation related protein 63): Trp63<tm1Fmc>/Trp63<tm1Fmc> PMID:10227294
- Wls (wntless WNT ligand secretion mediator): Wls<em1Jgg>/Wls<em1Jgg> PMID:34587386; Wls<em2Jgg>/Wls<em2Jgg> PMID:34587386
- Wnt5a (WNT family member 5A): Wnt5a<tm1Amc>/Wnt5a<tm1Amc> PMID:10021340

Further genes annotated to more specific terms (1):
Hoxa13

Phenotype: adactyly
missing one or more digits, or all digits
Identifier: MP:0000561
Synonyms: absence of digits
Parent terms: is a abnormal digit morphology
Child terms with annotated genes: absent hallux (1)
